GO0043279 response to alkaloid
Homo sapiens, miEAA, miRWalk GO mature

microRNAs (34):
- hsa-miR-320a-3p
- hsa-let-7e-5p
- hsa-miR-98-5p
- hsa-miR-26b-5p
- hsa-let-7a-5p
- hsa-let-7b-5p
- hsa-miR-145-5p
- hsa-let-7c
- hsa-miR-34c-5p
- hsa-miR-17-5p
- hsa-miR-429
- hsa-miR-135a-5p
- hsa-miR-320b
- hsa-miR-335-5p
- hsa-miR-877-3p
- hsa-miR-744-5p
- hsa-miR-378a-3p
- hsa-miR-24-3p
- hsa-let-7c-5p
- hsa-let-7g-5p
- hsa-miR-1296-5p
- hsa-miR-449c-5p
- hsa-let-7f-5p
- hsa-miR-26a-5p
- hsa-miR-20a-5p
- hsa-miR-183-5p
- hsa-miR-34b-3p
- hsa-miR-93-5p
- hsa-miR-34b-5p
- hsa-miR-21-5p
- hsa-miR-451a
- hsa-miR-34a-5p
- hsa-miR-423-5p
- hsa-miR-30c-5p
